Cell type: vein endothelial cell of respiratory system, trachea
Species: Homo sapiens
Database: Human Reference Atlas ASCT+B tables
Located in: respiratory system venous endothelium
Organ: trachea

Gene markers (7):
ACKR1 CLDN5 CLEC14A ECSCR EFNB4 NOTCH4 NR2F2

Protein markers (4):
ACKR1 EMCN PECAM1 VWF
